CCT6A
Homo sapiens, Enrichr library BioPlex 2017

Set type: proteins that physically interact with the named protein or belong to its complex
Resource: http://bioplex.hms.harvard.edu/

Genes (53):
- TUBG2 (tubulin gamma 2)
- TUBAL3 (tubulin alpha like 3)
- KLHDC8A (kelch domain containing 8A)
- CCT7 (chaperonin containing TCP1 subunit 7)
- EIPR1 (EARP complex and GARP complex interacting protein 1)
- RAP2C (RAP2C, member of RAS oncogene family)
- TUBB2A (tubulin beta 2A class IIa)
- GNB2 (G protein subunit beta 2)
- HCFC2 (host cell factor C2)
- GANAB (glucosidase II alpha subunit)
- BKGD (beta-keto-L-gulonate decarboxylase)
- ACTL6A (actin like 6A)
- CDK11A (cyclin dependent kinase 11A)
- DCAF11 (DDB1 and CUL4 associated factor 11)
- CFAP52 (cilia and flagella associated protein 52)
- ANGPTL7 (angiopoietin like 7)
- CCT3 (chaperonin containing TCP1 subunit 3)
- P4HA2 (prolyl 4-hydroxylase subunit alpha 2)
- DCAF7 (DDB1 and CUL4 associated factor 7)
- PEX7 (peroxisomal biogenesis factor 7)
- TBL1Y (transducin beta like 1 Y-linked)
- WDR83 (WD repeat domain 83)
- KDM4B (lysine demethylase 4B)
- POC1A (POC1 centriolar protein A)
- PPP2R2C (protein phosphatase 2 regulatory subunit Bgamma)
- ACTR3B (actin related protein 3B)
- HDAC11 (histone deacetylase 11)
- TUBA1B (tubulin alpha 1b)
- LOXL4 (lysyl oxidase like 4)
- ACTR3 (actin related protein 3)
- ACTBL2 (actin beta like 2)
- DNAI2 (dynein axonemal intermediate chain 2)
- KLHL33 (kelch like family member 33)
- TTLL3 (tubulin tyrosine ligase like 3)
- TXNDC9 (thioredoxin domain containing 9)
- KLHDC2 (kelch domain containing 2)
- WDTC1 (WD and tetratricopeptide repeats 1)
- THOC3 (THO complex subunit 3)
- WDR77 (WD repeat domain 77)
- COP1 (COP1 E3 ubiquitin ligase)
- WDR86 (WD repeat domain 86)
- WDR5B (WD repeat domain 5B)
- BUB3 (BUB3 mitotic checkpoint protein)
- DYNC2I2 (dynein 2 intermediate chain 2)
- WDR37 (WD repeat domain 37)
- NAT16 (N-acetyltransferase 16 (putative))
- SEC31B (SEC31 homolog B, COPII component)
- ODF1 (outer dense fiber of sperm tails 1)
- TUBB2B (tubulin beta 2B class IIb)
- FYCO1 (FYVE and coiled-coil domain autophagy adaptor 1)
- FBXW4 (F-box and WD repeat domain containing 4)
- DCAF5 (DDB1 and CUL4 associated factor 5)
- METTL6 (methyltransferase 6, tRNA N3-cytidine)
